Organism: Danio rerio
Source: ZFIN single-gene phenotypes, by affected structure or process (part 1 of 2)
Aspect: biological process

Genes whose perturbation gives this phenotype (333):
- fer1l6: (decreased process quality) fer1l6<sa16199/sa16199> ZDB-PUB-181206-11
- loxl2a: (disrupted) WT + MO1-loxl2a ZDB-PUB-110816-15; (disrupted) WT + MO2-loxl2a ZDB-PUB-110816-15
- hat: (arrested) hat<te313/te313> ZDB-PUB-970210-34
- lrrc10 (leucine rich repeat containing 10): (decreased rate) AB + MO1-lrrc10 ZDB-PUB-070711-20
- nel: (arrested) nel<m728/m728> (AB) ZDB-PUB-970210-18
- sky: (disrupted) sky<ts254/ts254> ZDB-PUB-970210-34
- pak1: (decreased process quality) sd2Tg + MO2-pak1 ZDB-PUB-140516-11; (decreased process quality) WT + MO2-pak1 ZDB-PUB-140516-11
- chsy1: (disrupted) AB/TU + MO1-chsy1 ZDB-PUB-091120-23
- slc40a1: (arrested) sd2Tg; y1Tg + MO1-slc40a1 ZDB-PUB-050818-2
- birc5b: (decreased occurrence) WT + MO5-birc5b ZDB-PUB-090123-11
- lrrc8ab: (decreased process quality) AB + MO1-lrrc8ab ZDB-PUB-200118-1
- sars1: (arrested) sars1<hi3817Tg/hi3817Tg> ZDB-PUB-040708-1; (disrupted) sars1<s277/s277> ZDB-PUB-070614-17; (decreased rate) sars1<hi3817Tg/hi3817Tg> ZDB-PUB-040708-1; 3 more
- yur: (decreased intensity) yur<m627/m627> (AB) ZDB-PUB-970210-18; (decreased intensity) yur<m479/m479> (AB) ZDB-PUB-970210-18
- rtf1: (decreased rate) rtf1<kt641/kt641> ZDB-PUB-100719-19
- ism1 (isthmin 1): (disrupted) sd2Tg + MO3-ism1 ZDB-PUB-180515-11; (decreased rate) sd2Tg + MO3-ism1 ZDB-PUB-180515-11
- rbfox1: (arrested) WT + MO3-rbfox1 ZDB-PUB-150628-2
- gucy1a1: (increased rate) gucy1a1<zf3477/zf3477> (AB) ZDB-PUB-210316-11; (increased rate) gucy1a1<zf3477/+> (AB) ZDB-PUB-210316-11; (increased magnitude) gucy1a1<zf3477/+> (AB) ZDB-PUB-210316-11; 5 more
- pard3ab (par-3 family cell polarity regulator alpha, b): (disrupted) s843Tg; sd2Tg + MO1-pard3ab ZDB-PUB-170810-5; (disrupted) s843Tg; sd2Tg + MO3-pard3ab ZDB-PUB-170810-5
- pho: (disrupted) pho<hi43Tg/hi43Tg> ZDB-PUB-991102-1
- ackr3b: (arrested) WT + MO1-ackr3b + MO2-ackr3b ZDB-PUB-071001-17; (disrupted) s843Tg; sd2Tg + MO9-ackr3b ZDB-PUB-190604-15
- unm_zf630: (disrupted) unm_zf630<zf630/zf630>; sj2Tg ZDB-PUB-141127-2
- pou5f3: (disrupted) pou5f3<m216/m216> (AB) ZDB-PUB-970210-15; (disrupted) pou5f3<m216/m216> (AB) ZDB-PUB-970210-11; (disrupted) pou5f3<m308/m308> (AB) ZDB-PUB-970210-11; 1 more
- guw: (decreased intensity) guw<m585/m585> (AB) ZDB-PUB-970210-18; (decreased intensity) guw<m445/m445> (AB) ZDB-PUB-970210-18
- flncb: (arrested) f1Tg + MO2-flncb + MO4-tp53 ZDB-PUB-161224-6; (disrupted) f1Tg + MO2-flncb + MO4-tp53 ZDB-PUB-161224-6
- meis1b: (disrupted) WT + MO2-meis1b ZDB-PUB-080801-2
- lpar1: (disrupted) AB + MO1-lpar1 ZDB-PUB-080714-11
- kmt2a: (decreased occurrence) WT + MO1-kmt2a ZDB-PUB-110803-6; (absent) WT + MO1-kmt2a ZDB-PUB-110803-6
- acvrl1: (disrupted) acvrl1<y6/y6> (AB) ZDB-PUB-020820-13; (decreased occurrence) rk8Tg; ubs4Tg + MO3-acvrl1 ZDB-PUB-160612-8
- shha: (arrested) shha<tq252/tq252> ZDB-PUB-970210-25; (delayed) shha<tq252/tq252> ZDB-PUB-970210-25; (disrupted) shha<tq252/tq252> ZDB-PUB-970210-13
- rack1: (disrupted) WT + MO1-rack1 + MO2-rack1 ZDB-PUB-090429-4
- hs6st2: (decreased rate) sd2Tg + MO1-hs6st2 ZDB-PUB-070122-38; (disrupted) sd2Tg + MO1-hs6st2 ZDB-PUB-070122-38; (decreased rate) y1Tg + MO1-hs6st2 ZDB-PUB-070122-38
- trnt1: (disrupted) WT + MO2-trnt1 ZDB-PUB-151024-2
- lrrc8aa: (decreased process quality) AB + MO3-lrrc8aa ZDB-PUB-200118-1
- ap1g2: (decreased occurrence) sd2Tg; y1Tg + MO1-ap1g2 ZDB-PUB-170405-7
- npas4l (neuronal PAS domain protein 4 like): (disrupted) npas4l<s5/s5> ZDB-PUB-111205-10; (disrupted) npas4l<sm0/sm0> ZDB-PUB-111205-10
- sel1l: (disrupted) s843Tg; sd2Tg + MO2-sel1l ZDB-PUB-171208-7; (decreased process quality) AB + MO1-sel1l + MO4-tp53 ZDB-PUB-171208-7; (disrupted) AB + MO2-sel1l ZDB-PUB-171208-7
- sox32: (decreased rate) y1Tg + MO1-sox32 ZDB-PUB-070210-29; (arrested) WT + MO3-sox32 ZDB-PUB-091023-4
- nipbla: (disrupted) AB + MO1-nipbla ZDB-PUB-111114-19
- plcg1: (arrested) WT + MO3-plcg1 ZDB-PUB-070303-26; (arrested) WT + MO1-plcg1 ZDB-PUB-050711-7; (arrested) plcg1<y16/y16>; y1Tg ZDB-PUB-090310-21; 2 more
- kcnh6a: (disrupted) WT + MO2-kcnh6a ZDB-PUB-100330-29; (arrested) kcnh6a<s213/s213> ZDB-PUB-070711-4; (decreased rate) kcnh6a<tb218/tb218> ZDB-PUB-100625-24; 2 more
- hexb (hexosaminidase subunit beta): (disrupted) WT + MO1-hexb + MO2-hexb ZDB-PUB-090429-4
- scn5lab: (disrupted) f1Tg + MO1-scn5lab ZDB-PUB-100330-29; (disrupted) f1Tg + MO2-scn5lab ZDB-PUB-100330-29
- crb2a: (disrupted) crb2a<m98/m98> (AB) ZDB-PUB-970210-22; (disrupted) crb2a<m320/m320> (AB) ZDB-PUB-970210-22; (disrupted) crb2a<m298/m298> (AB) ZDB-PUB-970210-22; 1 more
- med12: (disrupted) med12<m807/m807> ZDB-PUB-990416-2
- cyp26a1: (disrupted) WT + MO1-cyp26a1 ZDB-PUB-061116-11
- nt5c2b: (increased linear velocity) AB + MO1-nt5c2b ZDB-PUB-201002-190
- grk3 (G protein-coupled receptor kinase 3): (disrupted) AB + MO2-grk3 ZDB-PUB-090616-35
- sat1b: (disrupted) WT + MO1-sat1b + MO2-sat1b ZDB-PUB-090429-4
- adap2: (disrupted) AB + MO2-adap2 ZDB-PUB-140513-180; (disrupted) AB + MO1-adap2 ZDB-PUB-140513-180
- wars2: (disrupted) WT + MO1-wars2 ZDB-PUB-160709-8
- sulf1: (disrupted) s844Tg; sd2Tg + MO3-sulf1 ZDB-PUB-130904-17
- hmgcrb (3-hydroxy-3-methylglutaryl-CoA reductase b): (arrested) hmgcrb<s617/s617> ZDB-PUB-070212-31
- s1pr2 (sphingosine-1-phosphate receptor 2): (disrupted) s1pr2<m93/m93> ZDB-PUB-081217-22; (arrested) s1pr2<te273/te273> ZDB-PUB-970210-25; (arrested) s1pr2<m93/m93> ZDB-PUB-970210-24
- pank2: (decreased rate) AB + MO1-pank2 ZDB-PUB-151019-5
- acvr1l: (disrupted) acvr1l<tm110b/tm110b> (TU) ZDB-PUB-970210-7; (arrested) acvr1l<tm110b/tm110b> (TU) ZDB-PUB-070409-7
- slp: (disrupted) slp<tq235c/tq235c> ZDB-PUB-970210-34
- yy1a: (disrupted) WT + MO1-yy1a ZDB-PUB-160301-1
- birc2: (disrupted) birc2<s805/s805> ZDB-PUB-071016-8
- ppih: (disrupted) WT + MO1-ppih + MO2-ppih ZDB-PUB-090429-4
- orai1b: (decreased rate) WT + MO2-orai1b ZDB-PUB-120207-7
- epb41b: (disrupted) epb41b<tm303c/tm303c> (AB) ZDB-PUB-021029-1
- ptprbl (protein tyrosine phosphatase receptor type B, like): (disrupted) sd2Tg; y1Tg + MO2-ptprbl ZDB-PUB-130418-14; (disrupted) sd2Tg; y1Tg + MO1-ptprbl ZDB-PUB-130418-14
- prkcbb: (disrupted) sd2Tg; y1Tg + MO1-prkcbb ZDB-PUB-050818-2
- gna13b: (decreased process quality) WT + MO2-gna13b ZDB-PUB-101201-39
- kgp: (arrested) kgp<s886/s886> ZDB-PUB-080519-1
- sparc: (arrested) sd2Tg; y1Tg + MO1-sparc ZDB-PUB-050818-2
- gucy1b1: (increased linear velocity) AB + MO1-gucy1b1 ZDB-PUB-210316-11; (increased magnitude) AB + MO1-gucy1b1 ZDB-PUB-210316-11
- cald1b: (disrupted) WT + MO1-cald1b ZDB-PUB-081105-18; (decreased occurrence) WT + MO2-cald1b ZDB-PUB-091101-16; (disrupted) WT + MO1-cald1b ZDB-PUB-081114-14; 2 more
- smyd1b: (arrested) smyd1b<tm123a/tm123a> ZDB-PUB-151107-1
- unm_zf634: (disrupted) unm_zf634<zf634/zf634>; sj2Tg ZDB-PUB-141127-2
- pou6f1: (decreased occurrence) AB + MO1-pou6f1 ZDB-PUB-181118-6
- angpt1: (arrested) WT + MO1-angpt1 ZDB-PUB-100223-30
- gli2a: (disrupted) gli2a<ty17a/ty17a> ZDB-PUB-970210-13; (disrupted) gli2a<ty119/ty119> ZDB-PUB-970210-13; (disrupted) gli2a<ty17a/ty17a> ZDB-PUB-970210-25; 1 more
- smad5: (disrupted) smad5<dty40/dty40> (TU) ZDB-PUB-970210-7
- si:ch211-114c12.2: (disrupted) si:ch211-114c12.2<hi37Tg/hi37Tg> ZDB-PUB-991102-1
- igfbp7: (decreased occurrence) AB/TU + MO1-igfbp7 ZDB-PUB-090629-14; (decreased occurrence) AB/TU + MO2-igfbp7 ZDB-PUB-090629-14; (decreased occurrence) y1Tg + MO1-igfbp7 ZDB-PUB-090629-14
- unm_zf629: (disrupted) unm_zf629<zf629/zf629>; sj2Tg ZDB-PUB-141127-2
- rbm24b: (decreased rate) WT + MO1-rbm24b ZDB-PUB-111027-38
- arap3: (absent) WT + MO1-arap3 ZDB-PUB-090429-8
- mios: (disrupted) sd2Tg; y1Tg + MO1-mios ZDB-PUB-230228-31; (disrupted) TL + MO1-mios ZDB-PUB-210112-2
- mcamb: (disrupted) WT + MO3-mcamb ZDB-PUB-101101-1
- tal1: (arrested) tal1<t21384/t21384> (TU) ZDB-PUB-070828-1
- colec12 (collectin subfamily member 12): (disrupted) WT + MO2-colec12 ZDB-PUB-111027-18
- hoxa13a: (disrupted) WT + MO1-hoxa13a ZDB-PUB-090227-5
- unc45a: (disrupted) unc45a<tr12/tr12>; la116Tg; sd2Tg ZDB-PUB-080512-6; (disrupted) unc45a<tr12/tr12> ZDB-PUB-970210-25; (disrupted) WT + MO1-unc45a ZDB-PUB-080512-6; 1 more
- gali: (decreased intensity) gali<m492/m492> (AB) ZDB-PUB-970210-18; (decreased intensity) gali<m510/m510> (AB) ZDB-PUB-970210-18
- foxn4: (arrested) foxn4<s644/s644> ZDB-PUB-080519-1
- hlx1 (H2.0 like homeo box 1): (absent) WT + MO1-hlx1 ZDB-PUB-090429-8
- nostrin: (absent) WT + MO1-nostrin ZDB-PUB-090429-8
- reep5: (process quality) WT + CRISPR1-reep5 ZDB-PUB-200222-3
- ttn.2 (titin, tandem duplicate 2): (decreased occurrence) ttn.2<vcc14/vcc14> ZDB-PUB-181026-11
- scn12aa: (disrupted) f1Tg + MO1-scn12aa ZDB-PUB-100330-29; (disrupted) f1Tg + MO2-scn12aa ZDB-PUB-100330-29
- tnnt2a: (arrested) s843Tg; sd2Tg + MO1-tnnt2a ZDB-PUB-120807-40; (arrested) rk8Tg; ubs4Tg + MO1-tnnt2a ZDB-PUB-240516-5; (decreased process quality) li1Tg + MO1-tnnt2a ZDB-PUB-140924-1; 14 more
- pals1a: (disrupted) pals1a<m227/m227> (AB) ZDB-PUB-970210-22; (disrupted) pals1a<m520/m520> (AB) ZDB-PUB-970210-22
- apela: (arrested) apela<zf438/zf438> ZDB-PUB-140106-3; (arrested) apela<zf439/zf439> ZDB-PUB-140106-3; (disrupted) apela<a141/a141> (AB/TL) ZDB-PUB-140317-12; 1 more
- ralbb (RAS like proto-oncogene Bb): (disrupted) WT + MO1-ralbb + MO2-ralbb ZDB-PUB-090429-4
- dre-mir-143-1: (decreased rate) f1Tg + MO4-dre-mir-143-1 ZDB-PUB-100518-4; (decreased rate) f1Tg + MO1-dre-mir-143-1 ZDB-PUB-100518-4; (decreased rate) f1Tg + MO3-dre-mir-143-1 ZDB-PUB-100518-4
- ppp4ca (protein phosphatase 4, catalytic subunit a): (disrupted) y1Tg + MO1-ppp4ca + MO2-ppp4ca ZDB-PUB-090429-4; (disrupted) WT + MO1-ppp4ca + MO2-ppp4ca ZDB-PUB-090429-4
- got2a: (decreased rate) WT + MO1-got2a ZDB-PUB-190820-6
- ppp1cc: (disrupted) y1Tg + MO1-ppp1cc + MO2-ppp1cc ZDB-PUB-090429-4; (disrupted) WT + MO1-ppp1cc + MO2-ppp1cc ZDB-PUB-090429-4
- sox7: (process quality) sox7<hu5626/hu5626> ZDB-PUB-150403-2; (process quality) sox7<hu5626/hu5626>; s843Tg; sd2Tg ZDB-PUB-150403-2
- shox2: (disrupted) WT + MO1-shox2 ZDB-PUB-160504-6; (disrupted) WT + MO2-shox2 ZDB-PUB-160504-6
- med10 (mediator complex subunit 10): (disrupted) med10<m683/m683> (AB) ZDB-PUB-970210-24; (disrupted) med10<m686/m686> (AB) ZDB-PUB-970210-24
- nf1b: (disrupted) WT + MO1-nf1b ZDB-PUB-091215-48
- cflara: (disrupted) WT + MO1-cflara ZDB-PUB-171113-11
- tmprss4a: (disrupted) WT + MO1-tmprss4a ZDB-PUB-110613-35
- fam43b: (disrupted) y1Tg + MO1-fam43b ZDB-PUB-090629-15; (disrupted) y1Tg + MO2-fam43b ZDB-PUB-090629-15; (disrupted) WT + MO1-fam43b ZDB-PUB-090629-15; 1 more
- ccm2: (decreased rate) WT + MO2-ccm2 ZDB-PUB-070726-6; (disrupted) WT + MO4-ccm2 ZDB-PUB-090629-15; (decreased rate) WT + MO3-ccm2 ZDB-PUB-070726-6; 2 more
- tnfrsf1b: (disrupted) sd2Tg; y1Tg + MO3-tnfrsf1b ZDB-PUB-120909-5; (disrupted) sd2Tg; y1Tg + MO2-tnfrsf1b ZDB-PUB-120909-5; (disrupted) sd2Tg; y1Tg + MO4-tnfrsf1b ZDB-PUB-120909-5
- f2r: (disrupted) AB + MO3-f2r ZDB-PUB-120807-40; (disrupted) AB + MO1-f2r ZDB-PUB-120807-40
- ghrl: (disrupted) WT + MO1-ghrl ZDB-PUB-090310-14; (disrupted) WT + MO2-ghrl ZDB-PUB-090310-14
- egr3 (early growth response 3): (decreased process quality) egr3<bns522/bns522>; bns193Tg; s843Tg ZDB-PUB-240516-5
- dre-mir-462: (disrupted) WT + MO1-dre-mir-462 ZDB-PUB-181127-30
- dock4a: (decreased rate) WT + MO1-dock4a ZDB-PUB-170214-78; (decreased rate) WT + MO2-dock4a ZDB-PUB-170214-78
- fermt3b: (disrupted) sd2Tg + MO1-fermt3b ZDB-PUB-110317-35
- sart1 (spliceosome associated factor 1, recruiter of U4/U6.U5 tri-snRNP): (disrupted) sart1<zf633/zf633>; sj2Tg ZDB-PUB-141127-2
- mdm2 (MDM2 proto-oncogene): (absent) mdm2<sq28/sq28> ZDB-PUB-150311-20; (absent) mdm2<sq25/sq25> ZDB-PUB-150311-20; (absent) mdm2<sq26/sq26> ZDB-PUB-150311-20; 1 more
- hoer: (arrested) hoer<m744/m744> (AB) ZDB-PUB-970210-18; (arrested) hoer<m274/m274> (AB) ZDB-PUB-970210-18
- melk: (delayed) WT + MO1-melk ZDB-PUB-061222-9; (disrupted) WT + MO1-melk ZDB-PUB-061222-9; (delayed) WT + MO2-melk ZDB-PUB-061222-9
- tgfbr1a: (process quality) tgfbr1a<bns329/bns329>; s843Tg ZDB-PUB-211006-6
- rasip1: (decreased process quality) rasip1<ubs28/ubs28>; nkuasrfp1aTg; ubs3Tg; uq11bhTg ZDB-PUB-210813-9
- klhl24a: (disrupted) AB + MO1-klhl24a ZDB-PUB-190205-8
- pnpo: (disrupted) hn1Tg + MO1-pnpo ZDB-PUB-191017-6
- pdcd10a: (disrupted) WT + MO3-pdcd10a ZDB-PUB-090417-14; (disrupted) WT + MO2-pdcd10a ZDB-PUB-090417-14
- adam8a: (disrupted) WT + MO1-adam8a ZDB-PUB-100719-21; (disrupted) WT + MO2-adam8a ZDB-PUB-100719-21
- slc2a3a: (disrupted) WT + MO1-slc2a3a ZDB-PUB-110110-4
- hspa12b: (disrupted) WT + MO2-hspa12b ZDB-PUB-060921-13; (disrupted) WT + MO1-hspa12b ZDB-PUB-060921-13; (decreased rate) WT + MO2-hspa12b ZDB-PUB-060921-13
- igf2a: (disrupted) AB + MO1-igf2a ZDB-PUB-090921-16
- radil2a: (decreased process quality) radil2a<sa20161/sa20161>; nkuasrfp1aTg; ubs3Tg; uq11bhTg ZDB-PUB-210813-9
- actn3a: (decreased process quality) WT + MO1-actn3a ZDB-PUB-150628-2
- fezf2: (disrupted) fezf2<m808/m808> ZDB-PUB-990416-2
- ppfia3: (decreased process quality) s843Tg + MO1-ppfia3 ZDB-PUB-161124-16
- fer (fer tyrosine kinase): (decreased occurrence) sd2Tg; y7Tg + MO3-fer ZDB-PUB-171124-4; (decreased occurrence) AB + MO3-fer ZDB-PUB-171124-4; (decreased occurrence) y7Tg + MO3-fer ZDB-PUB-171124-4
- pdgfra: (arrested) pdgfra<smh1300Gt/smh1300Gt> (TU) ZDB-PUB-170209-18
- dhd: (decreased intensity) dhd<m175/m175> (AB) ZDB-PUB-970210-18
- opa1: (disrupted) AB + MO1-opa1 ZDB-PUB-130408-11
- cbfb: (disrupted) AB/TU + MO2-cbfb ZDB-PUB-100719-23
- rab3b: (absent) WT + MO1-rab3b ZDB-PUB-090429-8
- cacna1c: (arrested) cacna1c<m458> ZDB-PUB-020402-11
- alox5ap: (disrupted) WT + MO1-alox5ap + MO2-alox5ap ZDB-PUB-090429-4
- beb: (decreased intensity) beb<m240/m240> (AB) ZDB-PUB-970210-18
- foxc1a: (disrupted) s843Tg; sd2Tg + MO2-foxc1a ZDB-PUB-081218-12
- naca: (decreased process quality) naca<t30953/t30953> ZDB-PUB-150929-13; (decreased rate) naca<hi5Tg/hi5Tg> ZDB-PUB-040708-1; (disrupted) naca<hi5Tg/hi5Tg> ZDB-PUB-991102-1
- mbnl2: (disrupted) WT + MO4-mbnl2 ZDB-PUB-110214-19; (disrupted) WT + MO1-mbnl2 ZDB-PUB-110214-19; (disrupted) WT + MO2-mbnl2 ZDB-PUB-110214-19; 1 more
- apex1: (disrupted) WT + MO1-apex1 + MO2-apex1 + MO3-apex1 ZDB-PUB-060921-7
- unm_zf636: (disrupted) unm_zf636<zf636/zf636>; sj2Tg ZDB-PUB-141127-2
- oma1: (disrupted) AB + MO1-oma1 ZDB-PUB-150916-18
- alpk2: (disrupted) alpk2<zf1093/zf1093> ZDB-PUB-180612-3
- cygb1: (disrupted) cygb1<sud20/sud20> (RW) ZDB-PUB-201229-21
- upk3b: (decreased occurrence) y1Tg + MO1-upk3b ZDB-PUB-120807-17; (decreased occurrence) WT + MO1-upk3b ZDB-PUB-120807-17
- ptprb: (disrupted) AB + MO2-ptprb ZDB-PUB-121221-13
- rab11a: (disrupted) WT + MO1-rab11a + MO2-rab11a ZDB-PUB-090429-4
- gdf6a: (disrupted) WT + MO3-gdf6a ZDB-PUB-021106-13
- krit1: (process quality) y1Tg + MO1-krit1 + MO2-krit1 (AB) ZDB-PUB-101018-2; (disrupted) WT + MO1-krit1 ZDB-PUB-090105-7; (decreased occurrence) krit1<ty219c/ty219c>; mu107Tg ZDB-PUB-190910-1; 3 more
- jupa: (disrupted) AB + MO1-jupa ZDB-PUB-090106-12
- tre: (arrested) tre<s645/s645> ZDB-PUB-080519-1; (arrested) tre<s425/s425> ZDB-PUB-080519-1
- smc1al: (disrupted) smc1al<hi1113aTg/hi1113aTg> ZDB-PUB-180604-2
- hey2: (disrupted) hey2<m145/m145> (AB) ZDB-PUB-970210-24; (disrupted) hey2<m145/m145>; y1Tg ZDB-PUB-070806-19; (absent) WT + MO1-hey2 ZDB-PUB-100621-20; 1 more
- tjp3: (arrested) AB + MO1-tjp3 ZDB-PUB-080228-10; (arrested) AB + MO2-tjp3 ZDB-PUB-080228-10
- cd248b: (decreased linear velocity) AB + MO1-cd248b ZDB-PUB-190828-7
- unm_zf628: (disrupted) unm_zf628<zf628/zf628>; sj2Tg ZDB-PUB-141127-2
- c1qc (complement C1q C chain): (disrupted) sd2Tg + MO1-c1qc ZDB-PUB-070122-38
- plpp1b: (disrupted) WT + MO1-plpp1b + MO2-plpp1b ZDB-PUB-090429-4
- desma: (disrupted) WT + MO1-desma ZDB-PUB-091023-12
- dll4: (decreased rate) dll4<j16e1/j16e1>; y1Tg ZDB-PUB-070210-29; (disrupted) y1Tg + MO1-dll4 ZDB-PUB-070212-10; (decreased rate) y1Tg + MO3-dll4 ZDB-PUB-070210-29
- pald1a: (disrupted) WT + MO1-pald1a + MO2-pald1a ZDB-PUB-090429-4
- gata2a: (decreased process quality) gata2a<um27/um27> ZDB-PUB-211001-5; (arrested) gata2a<um27/um27> ZDB-PUB-141224-21; (disrupted) gata2a<um27/um27> ZDB-PUB-111011-4

Phenotype: blood circulation
The flow of blood through the body of an animal, enabling the transport of nutrients to the tissues and the removal of waste products.
Identifier: GO:0008015
Parent terms: is a circulatory system process
Child terms with annotated genes: regulation of blood pressure (1); regulation of vascular permeability (2); heart contraction (370); blood vessel diameter maintenance (2)
